# FIP1L1

Organism: Homo sapiens
Source: miEAA, miRTarBase mature

microRNAs (2):
- hsa-miR-877-3p
- hsa-miR-155-5p
